# demyelinating disease

Organism: Mus musculus
Source: Alliance of Genome Resources disease annotations
Evidence codes: IEA electronic annotation

A central nervous system disease that is characterized by damage to the myelin sheath present around nerve axons.

Associated genes (14):
- Ccr2 (C-C motif chemokine receptor 2): marker via orthology, IEA based on Ccr2 (Rno)
- Cd80 (CD80 antigen): marker via orthology, IEA based on CD80 (Hsa)
- Cxcr2 (C-X-C motif chemokine receptor 2): implicated via orthology, IEA based on Cxcr2 (Rno)
- Entpd1 (ectonucleoside triphosphate diphosphohydrolase 1): marker via orthology, IEA based on Entpd1 (Rno)
- Klk6 (kallikrein related-peptidase 6): implicated via orthology, IEA based on KLK6 (Hsa)
- Mbp (myelin basic protein): implicated via orthology, IEA based on Mbp (Rno)
- Mrs2 (MRS2 magnesium transporter): implicated via orthology, IEA based on Mrs2 (Rno)
- Myc (Myc proto-oncogene, bHLH transcription factor): implicated via orthology, IEA based on MYC (Hsa)
- Nefl (neurofilament, light polypeptide): marker via orthology, IEA based on NEFL (Hsa)
- Nkx2-2 (NK2 homeobox 2): marker via orthology, IEA based on Nkx2-2 (Rno)
- Ptgs2 (prostaglandin-endoperoxide synthase 2): marker via orthology, IEA based on PTGS2 (Hsa)
- S100b (S100 protein, beta polypeptide, neural): implicated via orthology, IEA based on S100b (Rno)
- Tslp (thymic stromal lymphopoietin): marker via orthology, IEA based on Tslp (Rno)
- Tubb4a (tubulin, beta 4A class IVA): implicated via orthology, IEA based on Tubb4a (Rno)

Further genes annotated to more specific terms (193):
Tnfsf9, Polr3a, Polg, Rgma, Mmp12, Aimp2, B4galt6, Gstp1, Tnf, Atp11a, Mmp9, Apoc2l, Mphosph9, Cfhr4, Il23r, Bche, Il1b, Hikeshi, Hdac1, Pycr2, Cnp, Phactr2, Il13, Kif5a, Grn,
Rhoa, Irf5, Ctla4, Grm8, Jag1, Aire, Psap, Fcgr3, Fcgr4, Adamts14, Ccl11, Ccl12, H6pd, Havcr1, Gprc5b, Clec16a, Ctsb, Ufm1, Hcrt, Psmb9, Chil3, Ptprc, Cd86, Nog, Nectin2,
Cmpk2, Gstp2, Gstm1, H2-Ab1, Il2ra, Apoc2, Gstm5, Shh, Col1a1, Plp1, Fasl, Gjc2, Fcgr2b, Ngfr, Tmem163, Polr1a, Padi2, Il4, Slc25a12, Cd59b, Spp1, Prkn, Il21, H2-Eb1, Apoa1,
Chil5, Lrch1, Polr3b, Vdr, Ccl2, Ccr3, Tap2, Polr3k, Ndufs2, Mal, Cd24a, Apoa4, Gstm2, Timd5, mt-Nd1, Chit1, Aqp4, Gdnf, Tnfrsf1a, Mecr, Slc11a1, Il21r, Trex1, Ccr5, Cd28,
Bcl2l2, Tlr4, Degs1l, Ciita, Degs1, Pla2g7, H2-Ea, Tmem106b, Bdnf, Polr1c, mt-Nd2, Eprs1, Sh2d2a, Cd40, Gstm6, Hspd1, Hycc1, Hspa8, Notch4, Hsp90ab1, Cntf, Gstp3, Rnf220, Rars1, Cd59a,
Cldn11, Ccl5, Sox2, Adipoq, Ccl1, Galc, Chil6, Chil4, Cfh, H2-Aa, Aimp1, Il6, Chia1, Cd46, Ache, Kif1b, A2m, Igfbp3, Arsa, Hycc2, Agt, Cd36, Ager, Nod2, Psapl1,
Cspg4, Ptpn22, Chi3l1, Timd2, Nefh, Timp1, Mmp19, Mlc1, Pmp22, Ctss, Timd6, Gli1, Il17a, Slc35b2, Hepacam, Tmem63a, Pnmt, Serpine1, Edn1, Gabra3, Igf2, Ccl7, Ifnb1, H2-Eb2, Vps11,
Mag, Cacna1b, mt-Atp8, Ifng, Gstt1, Prf1, Mog, mt-Atp6, Cst3, B4galt5, Cav1, Gstm3, Acan, Aqp1, Il4ra, Fas, Gc, Klc1

Identifier: DOID:3213
Synonyms: Clinically Isolated CNS Demyelinating Syndrome; demyelinating diseases; Demyelinating Disorder; Demyelinating Disorders; Demyelination; Demyelinations
Parent terms: is a neurodegenerative disease
Child terms with annotated genes: polyradiculoneuropathy (11); central pontine myelinolysis (2); progressive multifocal leukoencephalopathy (1); Demyelinating Autoimmune Diseases, CNS (155); Hereditary Central Nervous System Demyelinating Diseases (41)
